Organism: Homo sapiens
Source: miEAA, NPInter mature

microRNAs (10):
- hsa-miR-1271-3p
- hsa-miR-181b-3p
- hsa-miR-182-3p
- hsa-miR-186-3p
- hsa-miR-22-3p
- hsa-miR-221-3p
- hsa-miR-299-3p
- hsa-miR-4262
- hsa-miR-493-5p
- hsa-miR-96-5p

microRNA set: AC092171.4
